Compound: CHRYSAMINE G
Species: Homo sapiens
Database: Probes & Drugs

Targets (8):
- APP (amyloid beta precursor protein): biochemical pActivity 9.82
- BLM (BLM RecQ like helicase): biochemical pActivity 4.75
- FFP: biochemical pActivity 4.8
- KMT2A (lysine methyltransferase 2A): biochemical pActivity 5.08
- MEN1 (menin 1): biochemical pActivity 5.08
- RECQL (RecQ like helicase): biochemical pActivity 4.7
- TDP1 (tyrosyl-DNA phosphodiesterase 1): biochemical pActivity 5.05
- THRB (thyroid hormone receptor beta): biochemical pActivity 4.5
